Organism: Mus musculus
Source: Alliance of Genome Resources curated wild-type expression (part 6 of 9)
Aspect: anatomical structure
Further genes annotated only to more specific terms: 3176

Genes expressed here, continued:
- Mobp: (TS23, RNA in situ) PMID:16602821; (TS19, RNA in situ) PMID:16602821
- Morc3: (TS22, RNA in situ) PMID:12466854
- Mov10 (Mov10 RISC complex RNA helicase): (TS27, immunohistochemistry) PMID:28662698
- Mpc1: (TS23, RNA in situ) PMID:16602821; (TS19, RNA in situ) PMID:16602821
- Mpdz: (TS19, RNA in situ) PMID:16602821; (TS23, RNA in situ) PMID:16602821
- Mrpl15: (TS23, RNA in situ) PMID:16602821; (TS19, RNA in situ) PMID:16602821
- Mrpl39: (TS22, RNA in situ) PMID:12466854
- Mrpl44: (TS27, RNA in situ) PMID:16033648; (TS21, RNA in situ) PMID:16033648
- Mrpl49: (TS19, RNA in situ) PMID:16602821; (TS23, RNA in situ) PMID:16602821
- Mrpl58: (TS23, RNA in situ) PMID:16602821; (TS19, RNA in situ) PMID:16602821
- Mrps16: (TS19, RNA in situ) PMID:16602821; (TS23, RNA in situ) PMID:16602821
- Mrps17: (TS21, RNA in situ) PMID:15618518; (TS27, RNA in situ) PMID:15618518
- Mrps22: (TS23, RNA in situ) PMID:16602821; (TS19, RNA in situ) PMID:16602821
- Ms4a1 (membrane-spanning 4-domains, subfamily A, member 1): (TS19, RNA in situ) PMID:16602821; (TS23, RNA in situ) PMID:16602821
- Msi1: (TS27, RNA in situ) PMID:16033648; (TS21, RNA in situ) PMID:16033648
- Msi2: (TS27, RNA in situ) PMID:16033648; (TS19, RNA in situ) PMID:16602821; 3 more
- Msmo1: (TS23, RNA in situ) PMID:16602821; (TS19, RNA in situ) PMID:16602821; 1 more
- Msto1: (TS22, RNA in situ) PMID:14681479
- Msx1: (TS21, RNA in situ) PMID:15618518; (TS17, RNA in situ) PMID:16364898; 7 more
- Msx2: (TS19, RNA in situ) PMID:20059953; (TS21, RNA in situ) PMID:15618518; 2 more
- Msx3: (TS19, RNA in situ) PMID:8861099; (TS19, RNA in situ) PMID:16364898; 11 more
- mt-Atp6: (TS22, RNA in situ) PMID:14681479
- mt-Co3: (TS22, RNA in situ) PMID:14681479
- mt-Nd5: (TS19, RNA in situ) PMID:16602821; (TS23, RNA in situ) PMID:16602821
- Mta2: (TS19, RNA in situ) PMID:20059953; (TS27, RNA in situ) PMID:15618518; 2 more
- Mtap: (TS22, RNA in situ) PMID:14681479
- Mtcl3: (TS22, RNA in situ) PMID:14681479
- Mtf2: (TS22, RNA in situ) PMID:14681479
- Mthfd1: (TS22, RNA in situ) PMID:14681479
- Mthfd2: (TS22, RNA in situ) PMID:14681479
- Mthfd2l: (TS19, RNA in situ) PMID:24733394; (TS17, RNA in situ) PMID:24733394; 1 more
- Mthfr: (TS23, RNA in situ) PMID:16602821; (TS19, RNA in situ) PMID:16602821
- Mthfs: (TS22, RNA in situ) PMID:14681479
- Mthfsl: (TS22, RNA in situ) PMID:14681479
- Mtmr1 (myotubularin related protein 1): (TS22, RNA in situ) PMID:14681479
- Mtmr6 (myotubularin related protein 6): (TS22, RNA in situ) PMID:14681479
- Mtmr7: (TS23, RNA in situ) PMID:16602821; (TS23, RNA in situ) PMID:21267068; 2 more
- Mtor: (TS19, RNA in situ) PMID:16602821; (TS23, RNA in situ) PMID:16602821
- Mtpn: (TS17, RNA in situ) PMID:20059953; (TS22, RNA in situ) PMID:14681479
- Mtss1: (TS20, RNA in situ) PMID:12482861
- Mtss2: (TS20, immunohistochemistry) PMID:18413296; (TS20, RNA in situ) PMID:18413296
- Mtus2: (TS23, RNA in situ) PMID:21267068; (TS19, RNA in situ) PMID:19806667
- Mupc: (TS22, RNA in situ) PMID:14681479
- Mvk (mevalonate kinase): (TS22, RNA in situ) PMID:14681479
- Mxd1: (TS22, RNA in situ) PMID:14681479
- Mxd3: (TS21, RNA in situ) PMID:15618518
- Myb: (TS23, RNA in situ) PMID:16602821; (TS22, RNA in situ) PMID:14681479; 1 more
- Mybbp1a: (TS17, RNA in situ) PMID:20059953; (TS22, RNA in situ) PMID:14681479; 1 more
- Mybl1: (TS21, RNA in situ) PMID:15618518
- Myc: (TS23, RNA in situ) PMID:16602821; (TS19, RNA in situ) PMID:16602821; 2 more
- Mycl: (TS20, RNA in situ) PMID:8657155; (TS17, RNA in situ) PMID:15618518; 4 more
- Mycn (Mycn proto-oncogene, bHLH transcription factor): (TS19, RNA in situ) PMID:20059953; (TS19, RNA in situ) PMID:16602821; 2 more
- Myef2: (TS27, RNA in situ) PMID:16033648; (TS21, RNA in situ) PMID:16033648
- Myf5: (TS19, knock-in reporter) PMID:8575308
- Myl9: (TS17, immunohistochemistry) PMID:32258033
- Mylip: (TS22, RNA in situ) PMID:14681479
- Mylk: (TS23, RNA in situ) PMID:16602821; (TS19, RNA in situ) PMID:16602821
- Myo10: (TS19, RNA in situ) PMID:16602821; (TS23, RNA in situ) PMID:16602821
- Myo1b: (TS19, RNA in situ) PMID:16602821; (TS23, RNA in situ) PMID:16602821
- Myo5a: (TS23, RNA in situ) PMID:16602821; (TS19, RNA in situ) PMID:16602821
- Myo7a: (TS23, RNA in situ) PMID:16602821; (TS19, RNA in situ) PMID:16602821
- Myog: (TS27, RNA in situ) PMID:15618518
- Myot: (TS21, RNA in situ) PMID:11335118
- Myt1: (TS20, RNA in situ) PMID:12351189; (TS20, RNA in situ) PMID:24214099; 4 more
- Myt1l: (TS27, RNA in situ) PMID:15618518; (TS19, RNA in situ) PMID:16602821; 3 more
- Nadsyn1: (TS22, RNA in situ) PMID:14681479
- Nae1: (TS23, RNA in situ) PMID:16602821; (TS19, RNA in situ) PMID:16602821
- Naip1: (TS19, RNA in situ) PMID:11930148; (TS17, RNA in situ) PMID:11930148
- Naip5: (TS19, RNA in situ) PMID:16602821; (TS23, RNA in situ) PMID:16602821
- Nampt: (TS22, RNA in situ) PMID:14681479
- Nanos1: (TS23, RNA in situ) PMID:16602821; (TS19, RNA in situ) PMID:16602821
- Nap1l5: (TS23, RNA in situ) PMID:21267068
- Napa: (TS23, RNA in situ) PMID:16602821; (TS19, RNA in situ) PMID:16602821
- Napb: (TS23, RNA in situ) PMID:21267068
- Nars1: (TS22, RNA in situ) PMID:14681479
- Nat1: (TS21, immunohistochemistry) PMID:9839355; (TS19, immunohistochemistry) PMID:9839355
- Nat2: (TS21, immunohistochemistry) PMID:9839355; (TS19, immunohistochemistry) PMID:9839355
- Nav1: (TS23, RNA in situ) PMID:21267068; (TS26, RNA in situ) PMID:15797708
- Naxe: (TS23, RNA in situ) PMID:16602821; (TS19, RNA in situ) PMID:16602821
- Nbn: (TS17, RNA in situ) PMID:10915761
- Nbr1: (TS19, RNA in situ) PMID:16602821; (TS23, RNA in situ) PMID:16602821
- Ncald: (TS23, RNA in situ) PMID:21267068
- Ncam1: (TS23, RNA in situ) PMID:16602821; (TS19, immunohistochemistry) PMID:8719347; 6 more
- Ncam2: (TS22, RNA in situ) PMID:14681479
- Ncan: (TS23, RNA in situ) PMID:21267068
- Nceh1: (TS23, RNA in situ) PMID:21267068
- Ncf1: (TS22, RNA in situ) PMID:14681479
- Nck2: (TS19, RNA in situ) PMID:16602821; (TS23, RNA in situ) PMID:16602821
- Nckap1: (TS23, RNA in situ) PMID:16602821; (TS19, RNA in situ) PMID:16602821
- Nckap5l: (TS19, RNA in situ) PMID:16602821; (TS23, RNA in situ) PMID:16602821
- Nckipsd: (TS23, RNA in situ) PMID:16602821; (TS19, RNA in situ) PMID:16602821
- Ncoa2 (nuclear receptor coactivator 2): (TS23, RNA in situ) PMID:16602821; (TS19, RNA in situ) PMID:16602821
- Ncoa3: (TS21, RNA in situ) PMID:16033648; (TS27, RNA in situ) PMID:16033648
- Ncoa6: (TS23, RNA in situ) PMID:16602821; (TS19, RNA in situ) PMID:16602821; 1 more
- Ncor1: (TS23, RNA in situ) PMID:16602821; (TS19, RNA in situ) PMID:16602821
- Ncor2: (TS19, RNA in situ) PMID:20059953
- Ncs1: (TS28, western) PMID:9030700
- Ndel1: (TS22, RNA in situ) PMID:14681479
- Ndfip2: (TS23, RNA in situ) PMID:16602821; (TS19, RNA in situ) PMID:16602821
- Ndn: (TS22, RNA in situ) PMID:14681479; (TS25, immunohistochemistry) PMID:14643685; 4 more
- Ndrg2: (TS22, RNA in situ) PMID:14681479; (TS27, RNA in situ) PMID:15618518; 1 more
- Ndrg3: (TS21, RNA in situ) PMID:15618518
- Ndrg4: (TS17, RNA in situ) PMID:15618518; (TS21, RNA in situ) PMID:15618518; 4 more
- Ndst3: (TS19, RNA in situ) PMID:16602821; (TS23, RNA in situ) PMID:16602821
- Ndst4 (N-deacetylase/N-sulfotransferase (heparin glucosaminyl) 4): (TS22, RNA in situ) PMID:14681479
- Ndufa1: (TS22, RNA in situ) PMID:14681479
- Ndufa10: (TS22, RNA in situ) PMID:14681479
- Ndufa13: (TS23, RNA in situ) PMID:16602821; (TS22, RNA in situ) PMID:14681479; 1 more
- Ndufa6: (TS22, RNA in situ) PMID:14681479
- Ndufa9: (TS22, RNA in situ) PMID:14681479
- Ndufb10: (TS22, RNA in situ) PMID:14681479
- Ndufb11: (TS23, RNA in situ) PMID:16602821; (TS19, RNA in situ) PMID:16602821
- Ndufb3: (TS22, RNA in situ) PMID:14681479
- Ndufs1: (TS22, RNA in situ) PMID:14681479
- Ndufs2: (TS22, RNA in situ) PMID:14681479
- Ndufs4: (TS22, RNA in situ) PMID:14681479
- Ndufs5: (TS22, RNA in situ) PMID:14681479
- Ndufv3: (TS22, RNA in situ) PMID:12466854
- Nectin3: (TS19, RNA in situ) PMID:16602821; (TS23, RNA in situ) PMID:16602821
- Nedd4l: (TS23, RNA in situ) PMID:16602821; (TS19, RNA in situ) PMID:16602821
- Nedd8: (TS23, RNA in situ) PMID:16602821; (TS19, RNA in situ) PMID:16602821
- Nedd9 (neural precursor cell expressed, developmentally down-regulated gene 9): (TS20, RNA in situ) PMID:18282814; (TS17, immunohistochemistry) PMID:18282814
- Nefl: (TS23, RNA in situ) PMID:21267068
- Nefm: (TS17, immunohistochemistry) PMID:10357893; (TS17, immunohistochemistry) PMID:16508307; 2 more
- Negr1: (TS22, RNA in situ) PMID:14681479
- Neil3 (nei like 3 (E. coli)): (TS21, RT-PCR) PMID:19426544
- Nek6 (NIMA (never in mitosis gene a)-related expressed kinase 6): (TS28, RNA in situ) PMID:11744387; (TS22, RNA in situ) PMID:14681479
- Nek7: (TS22, RNA in situ) PMID:14681479; (TS28, RNA in situ) PMID:11744387
- Neo1: (TS22, RNA in situ) PMID:14681479; (TS23, RNA in situ) PMID:9264410; 2 more
- Nes: (TS17, immunohistochemistry) PMID:24120991; (TS17, immunohistochemistry) PMID:12752375; 8 more
- Neto2: (TS23, RNA in situ) PMID:16602821; (TS19, RNA in situ) PMID:16602821
- Neurod1: (TS22, RNA in situ) PMID:14681479; (TS21, RNA in situ) PMID:15618518; 4 more
- Neurod2: (TS27, RNA in situ) PMID:15618518; (TS21, RNA in situ) PMID:15618518
- Neurod4: (TS19, RNA in situ) PMID:14522873; (TS19, RNA in situ) PMID:16602821; 4 more
- Neurod6: (TS21, RNA in situ) PMID:15618518; (TS27, RNA in situ) PMID:15618518; 1 more
- Neurog1: (TS17, RNA in situ) PMID:16364898; (TS19, RNA in situ) PMID:16364898; 3 more
- Neurog2: (TS20, RNA in situ) PMID:8948587; (TS23, RNA in situ) PMID:16602821; 6 more
- Nexmif: (TS20, RNA in situ) PMID:19524067
- Nf2: (TS22, RNA in situ) PMID:14681479
- Nfatc4: (TS21, RNA in situ) PMID:15618518
- Nfe2l1: (TS21, RNA in situ) PMID:15618518; (TS27, RNA in situ) PMID:15618518
- Nfe2l2: (TS22, RNA in situ) PMID:14681479
- Nfia: (TS22, RNA in situ) PMID:14681479; (TS17, RNA in situ) PMID:15618518; 2 more
- Nfib (nuclear factor I/B): (TS22, RNA in situ) PMID:14681479; (TS27, RNA in situ) PMID:15618518; 2 more
- Nfil3: (TS19, RNA in situ) PMID:16602821; (TS23, RNA in situ) PMID:16602821; 1 more
- Nfix: (TS27, RNA in situ) PMID:15618518; (TS22, RNA in situ) PMID:14681479; 1 more
- Nfkb1: (TS27, RNA in situ) PMID:15618518; (TS22, RNA in situ) PMID:14681479
- Nfkbie: (TS27, RNA in situ) PMID:15618518
- Nfrkb (nuclear factor related to kappa B binding protein): (TS22, RNA in situ) PMID:14681479
- Nfs1: (TS23, RNA in situ) PMID:16602821; (TS19, RNA in situ) PMID:16602821
- Nfyc: (TS21, RNA in situ) PMID:15618518
- Ngfr: (TS19, RNA in situ) PMID:16602821; (TS22, RNA in situ) PMID:14681479; 2 more
- Nhlh1: (TS19, RNA in situ) PMID:14516669; (TS21, RNA in situ) PMID:15618518; 1 more
- Nhlh2: (TS27, RNA in situ) PMID:15618518; (TS17, RNA in situ) PMID:15618518; 2 more
- Nhlrc2: (TS23, RNA in situ) PMID:16602821; (TS19, RNA in situ) PMID:16602821
- Nhs: (TS17, knock-in reporter) PMID:14564667; (TS27, knock-in reporter) PMID:14564667; 1 more
- Nipa1: (TS20, RNA in situ) PMID:20029941; (TS22, RNA in situ) PMID:20029941; 2 more
- Nipbl: (TS22, RNA in situ) PMID:14681479; (TS17, RNA in situ) PMID:26206533; 1 more
- Nisch: (TS23, RNA in situ) PMID:16602821; (TS19, RNA in situ) PMID:16602821
- Nkain3 (Na+/K+ transporting ATPase interacting 3): (TS23, RNA in situ) PMID:16602821; (TS19, RNA in situ) PMID:16602821
- Nkain4: (TS23, RNA in situ) PMID:16602821; (TS19, RNA in situ) PMID:16602821; 1 more
- Nkd1: (TS19, RNA in situ) PMID:16602821; (TS23, RNA in situ) PMID:16602821
- Nkd2: (TS19, RNA in situ) PMID:16602821; (TS23, RNA in situ) PMID:16602821
- Nkx1-2: (TS21, RNA in situ) PMID:15618518; (TS17, RNA in situ) PMID:30201686; 3 more
- Nkx2-1: (TS23, RNA in situ) PMID:16602821; (TS22, RNA in situ) PMID:14681479; 1 more
- Nkx2-2: (TS17, RNA in situ) PMID:15618518; (TS17, RNA in situ) PMID:10357893; 6 more
- Nkx2-4: (TS22, RNA in situ) PMID:14681479
- Nkx2-5: (TS22, RNA in situ) PMID:14681479
- Nkx2-9: (TS20, RNA in situ) PMID:34884468; (TS17, RNA in situ) PMID:15618518; 2 more
- Nkx3-1 (NK3 homeobox 1): (TS21, RNA in situ) PMID:15618518
- Nkx3-2: (TS19, RNA in situ) PMID:16602821; (TS22, RNA in situ) PMID:14681479; 1 more
- Nkx6-1: (TS17, RNA in situ) PMID:20549744; (TS17, RNA in situ) PMID:10357893; 6 more
- Nkx6-2: (TS17, RNA in situ) PMID:20549744
- Nkx6-3: (TS19, RNA in situ) PMID:16326147; (TS27, RNA in situ) PMID:15618518; 3 more
- Nlgn3: (TS19, RNA in situ) PMID:16602821; (TS23, RNA in situ) PMID:16602821
- Nlrp3: (TS23, RNA in situ) PMID:16602821; (TS19, RNA in situ) PMID:16602821
- Nme1: (TS22, RNA in situ) PMID:14681479; (TS17, RNA in situ) PMID:17033939
- Nme2 (NME/NM23 nucleoside diphosphate kinase 2): (TS22, RNA in situ) PMID:14681479
- Nme6: (TS22, RNA in situ) PMID:14681479
- Nme7: (TS22, RNA in situ) PMID:14681479
- Nmnat2: (TS22, RNA in situ) PMID:14681479
- Nnat (neuronatin): (TS23, RNA in situ) PMID:16602821; (TS19, RNA in situ) PMID:16602821
- Nnt: (TS22, RNA in situ) PMID:14681479
- Noct (nocturnin): (TS19, RNA in situ) PMID:16602821; (TS23, RNA in situ) PMID:16602821
- Nog: (TS17, RNA in situ) PMID:19393343
- Nol8: (TS21, RNA in situ) PMID:16033648; (TS27, RNA in situ) PMID:16033648
- Nomo1: (TS19, RNA in situ) PMID:16602821; (TS23, RNA in situ) PMID:16602821
- Nono: (TS21, RNA in situ) PMID:16033648
- Nop14: (TS23, RNA in situ) PMID:21267068
- Nos1 (nitric oxide synthase 1, neuronal): (TS19, RNA in situ) PMID:16602821; (TS23, RNA in situ) PMID:16602821; 1 more
- Nos3: (TS22, RNA in situ) PMID:14681479
- Notch1: (TS17, RNA in situ) PMID:11118901; (TS17, immunohistochemistry) PMID:17685488; 2 more
- Notch2 (notch 2): (TS17, RNA in situ) PMID:11731257; (TS17, RNA in situ) PMID:11118901; 3 more
- Notch3: (TS17, RNA in situ) PMID:11118901; (TS23, RNA in situ) PMID:16602821; 3 more
- Notch4: (TS17, RNA in situ) PMID:11118901; (TS23, RNA in situ) PMID:16602821; 1 more
- Nova1: (TS27, immunohistochemistry) PMID:9789075; (TS19, RNA in situ) PMID:16602821; 4 more
- Nova2: (TS19, RNA in situ) PMID:16602821; (TS27, immunohistochemistry) PMID:9789075; 3 more
- Npas1: (TS21, RNA in situ) PMID:15618518
- Npas3: (TS17, RNA in situ) PMID:10534623
- Npepps: (TS22, RNA in situ) PMID:14681479
- Nphs1: (TS20, RNA in situ) PMID:19887377
- Npl: (TS22, RNA in situ) PMID:14681479
- Nppc: (TS20, RNA in situ) PMID:15196958
- Npr2 (natriuretic peptide receptor 2): (TS22, RNA in situ) PMID:14681479
- Npr3: (TS23, RNA in situ) PMID:16602821; (TS19, RNA in situ) PMID:16602821
- Nptx1 (neuronal pentraxin 1): (TS23, RNA in situ) PMID:16602821; (TS19, RNA in situ) PMID:16602821
- Npy2r: (TS19, RNA in situ) PMID:16602821; (TS23, RNA in situ) PMID:16602821
- Npy5r: (TS19, RNA in situ) PMID:16602821; (TS23, RNA in situ) PMID:16602821
- Nr0b1: (TS27, RNA in situ) PMID:15618518; (TS22, RNA in situ) PMID:14681479
- Nr1d1: (TS27, RNA in situ) PMID:15618518; (TS21, RNA in situ) PMID:15618518
- Nr1d2: (TS22, RNA in situ) PMID:14681479
- Nr1h2 (nuclear receptor subfamily 1, group H, member 2): (TS21, RNA in situ) PMID:15618518
- Nr1h4: (TS21, RNA in situ) PMID:15618518
- Nr2c1: (TS21, RNA in situ) PMID:15618518
- Nr2c2: (TS21, RNA in situ) PMID:15618518
- Nr2f1: (TS19, RNA in situ) PMID:8183930; (TS20, immunohistochemistry) PMID:19160499; 6 more
- Nr2f2: (TS19, RNA in situ) PMID:8183930; (TS19, RNA in situ) PMID:16602821; 10 more
- Nr2f6: (TS27, RNA in situ) PMID:15618518; (TS19, RNA in situ) PMID:16602821; 4 more
- Nr3c1: (TS19, RNA in situ) PMID:16602821; (TS23, RNA in situ) PMID:16602821
- Nr4a2: (TS22, RNA in situ) PMID:14681479; (TS22, RNA in situ) PMID:19515692; 7 more
- Nr4a3: (TS27, RNA in situ) PMID:15618518; (TS21, RNA in situ) PMID:15618518
- Nr5a1: (TS27, RNA in situ) PMID:15618518; (TS21, RNA in situ) PMID:15618518
- Nr5a2: (TS22, RNA in situ) PMID:14681479
- Nr6a1: (TS21, RNA in situ) PMID:15618518
- Nrarp: (TS19, RNA in situ) PMID:20059953; (TS17, RNA in situ) PMID:20059953
- Nras: (TS19, RNA in situ) PMID:16602821; (TS23, RNA in situ) PMID:16602821
- Nrbp2: (TS17, RNA in situ) PMID:18619852
- Nrcam: (TS27, immunohistochemistry) PMID:12182881; (TS21, immunohistochemistry) PMID:11329126; 1 more
- Nrep: (TS19, RNA in situ) PMID:16602821; (TS23, RNA in situ) PMID:16602821
- Nrip1 (nuclear receptor interacting protein 1): (TS23, RNA in situ) PMID:16602821; (TS22, RNA in situ) PMID:14681479; 2 more
- Nrp1: (TS23, RNA in situ) PMID:16602821; (TS19, RNA in situ) PMID:16602821
- Nrp2: (TS19, RNA in situ) PMID:16602821; (TS23, RNA in situ) PMID:16602821
- Nrtn: (TS22, RNA in situ) PMID:14681479; (TS23, RNA in situ) PMID:16602821; 1 more
- Nrxn1: (TS23, RNA in situ) PMID:21267068; (TS23, RNA in situ) PMID:7722633
- Nrxn2: (TS23, RNA in situ) PMID:7722633
- Nrxn3: (TS23, RNA in situ) PMID:7722633
- Nsd1: (TS27, RNA in situ) PMID:15618518; (TS21, RNA in situ) PMID:15618518
- Nsd2: (TS21, RNA in situ) PMID:9618163
- Nsdhl: (TS22, RNA in situ) PMID:14681479
- Nsf: (TS23, RNA in situ) PMID:16602821; (TS19, RNA in situ) PMID:16602821; 1 more
- Nsfl1c: (TS23, RNA in situ) PMID:16602821; (TS19, RNA in situ) PMID:16602821
- Nsg1: (TS23, RNA in situ) PMID:16602821; (TS19, RNA in situ) PMID:16602821
- Nsmf: (TS19, RNA in situ) PMID:16602821; (TS23, RNA in situ) PMID:16602821
- Nsun2: (TS17, RNA in situ) PMID:23816522
- Nsun3 (NOL1/NOP2/Sun domain family member 3): (TS17, RNA in situ) PMID:23816522
- Nsun4 (NOL1/NOP2/Sun domain family, member 4): (TS17, RNA in situ) PMID:23816522
- Nsun6: (TS17, RNA in situ) PMID:23816522
- Nsun7: (TS17, RNA in situ) PMID:23816522
- Nt5c2: (TS22, RNA in situ) PMID:14681479
- Nt5c3: (TS22, RNA in situ) PMID:14681479
- Nt5m: (TS22, RNA in situ) PMID:14681479
- Ntan1: (TS22, RNA in situ) PMID:14681479
- Ntm: (TS22, RNA in situ) PMID:14681479; (TS19, RNA in situ) PMID:16602821; 1 more
- Ntn1: (TS17, knock-in reporter) PMID:40578544; (TS21, RNA in situ) PMID:11807023; 4 more
- Ntn4: (TS23, RNA in situ) PMID:16602821; (TS19, RNA in situ) PMID:16602821
- Ntrk1 (neurotrophic tyrosine kinase, receptor, type 1): (TS17, RNA in situ) PMID:18848646; (TS23, RNA in situ) PMID:16602821
- Ntrk2: (TS17, RNA in situ) PMID:18848646; (TS24, RNA in situ) PMID:2171894; 2 more
- Ntrk3: (TS23, RNA in situ) PMID:16602821; (TS22, RNA in situ) PMID:14681479; 3 more
- Nts: (TS19, RNA in situ) PMID:16602821; (TS23, RNA in situ) PMID:16602821
- Ntsr1: (TS23, RNA in situ) PMID:16602821; (TS19, RNA in situ) PMID:16602821
- Nucleolin: (TS27, RNA in situ) PMID:16033648; (TS21, RNA in situ) PMID:16033648
- Nudc: (TS22, RNA in situ) PMID:14681479
- Nudt2: (TS22, RNA in situ) PMID:14681479
- Nudt21: (TS27, RNA in situ) PMID:16033648; (TS21, RNA in situ) PMID:16033648; 3 more
- Nudt9: (TS23, RNA in situ) PMID:16602821; (TS19, RNA in situ) PMID:16602821
- Nuf2: (TS22, RNA in situ) PMID:14681479
- Numb: (TS23, RNA in situ) PMID:16602821; (TS19, RNA in situ) PMID:16602821
- Numbl: (TS23, RNA in situ) PMID:16602821; (TS19, RNA in situ) PMID:16602821
- Nup210: (TS21, RNA in situ) PMID:10469352
- Nup50: (TS19, RNA in situ) PMID:16602821; (TS23, RNA in situ) PMID:16602821
- Nup88: (TS27, RNA in situ) PMID:16033648; (TS21, RNA in situ) PMID:16033648
- Nup98: (TS21, RNA in situ) PMID:16033648
- Nxf1: (TS21, RNA in situ) PMID:16033648; (TS27, RNA in situ) PMID:16033648
- Nxf2 (nuclear RNA export factor 2): (TS21, RNA in situ) PMID:16033648
- Nxf7: (TS21, RNA in situ) PMID:16033648; (TS27, RNA in situ) PMID:16033648
- Nxt1: (TS21, RNA in situ) PMID:16033648; (TS27, RNA in situ) PMID:16033648
- Nyap1: (TS23, RNA in situ) PMID:21267068
- Oasl2: (TS19, RNA in situ) PMID:16602821; (TS23, RNA in situ) PMID:16602821
- Oat: (TS22, RNA in situ) PMID:14681479
- Ocln: (TS22, RNA in situ) PMID:14681479
- Odc1: (TS19, RNA in situ) PMID:16602821; (TS22, RNA in situ) PMID:14681479; 1 more
- Ogdh: (TS22, RNA in situ) PMID:14681479
- Ogt: (TS22, RNA in situ) PMID:14681479
- Olfm1: (TS19, RNA in situ) PMID:16602821; (TS20, RNA in situ) PMID:15927402; 3 more
- Olig1: (TS27, RNA in situ) PMID:15618518; (TS19, RNA in situ) PMID:20059953; 3 more
- Olig2: (TS21, RNA in situ) PMID:15618518; (TS27, RNA in situ) PMID:15618518
- Olig3: (TS17, RNA in situ) PMID:11960707; (TS17, RNA in situ) PMID:16677628; 6 more
- Omp: (TS23, RNA in situ) PMID:16602821; (TS19, RNA in situ) PMID:16602821
- Onecut1: (TS17, RNA in situ) PMID:9441665; (TS17, RNA in situ) PMID:15618518; 1 more
- Onecut2: (TS20, RNA in situ) PMID:12971999
- Onecut3 (one cut domain, family member 3): (TS23, RNA in situ) PMID:21267068; (TS22, RNA in situ) PMID:14681479
- Oosp2: (TS23, RNA in situ) PMID:16602821; (TS19, RNA in situ) PMID:16602821
- Ophn1: (TS19, RNA in situ) PMID:16602821; (TS23, RNA in situ) PMID:16602821
- Oprk1: (TS21, RNA in situ) PMID:9502813; (TS20, RNA in situ) PMID:9502813
- Oprm1: (TS20, RNA in situ) PMID:9502813
- Optn: (TS22, RNA in situ) PMID:14681479
- Or1e21: (TS23, RNA in situ) PMID:16602821; (TS19, RNA in situ) PMID:16602821
- Or2y7: (TS19, RNA in situ) PMID:16602821; (TS23, RNA in situ) PMID:16602821
- Or8b39: (TS23, RNA in situ) PMID:16602821; (TS19, RNA in situ) PMID:16602821
- Os9: (TS22, RNA in situ) PMID:14681479
- Osbpl1a: (TS19, RNA in situ) PMID:16602821; (TS23, RNA in situ) PMID:16602821
- Osgin1: (TS23, RNA in situ) PMID:21267068
- Osmr: (TS19, RNA in situ) PMID:12049776
- Osr1: (TS27, RNA in situ) PMID:15618518
- Osr2: (TS27, RNA in situ) PMID:15618518
- Otop3: (TS23, RNA in situ) PMID:21267068
- Otp: (TS22, RNA in situ) PMID:14681479; (TS21, RNA in situ) PMID:15618518; 3 more
- Otub1: (TS21, RNA in situ) PMID:15618518
- Otud6b: (TS20, knock-in reporter) PMID:28343629
- Otx1: (TS19, RNA in situ) PMID:16602821; (TS23, RNA in situ) PMID:16602821; 2 more
- Otx2: (TS22, RNA in situ) PMID:14681479; (TS21, RNA in situ) PMID:15618518; 13 more
- P2rx4: (TS23, RNA in situ) PMID:16602821; (TS19, RNA in situ) PMID:16602821
- P2rx5: (TS19, immunohistochemistry) PMID:23271560
- P3h4: (TS22, RNA in situ) PMID:14681479
- P4ha3: (TS22, RNA in situ) PMID:14681479
- Pabir2: (TS23, RNA in situ) PMID:16602821; (TS19, RNA in situ) PMID:16602821
- Pabpc1 (poly(A) binding protein, cytoplasmic 1): (TS27, RNA in situ) PMID:16033648; (TS21, RNA in situ) PMID:16033648
- Pabpc2: (TS21, RNA in situ) PMID:16033648
- Pabpc4: (TS27, RNA in situ) PMID:16033648; (TS21, RNA in situ) PMID:16033648
- Pabpc5: (TS21, RNA in situ) PMID:16033648; (TS27, RNA in situ) PMID:16033648
- Pabpc6: (TS21, RNA in situ) PMID:16033648
- Pabpn1: (TS21, RNA in situ) PMID:16033648; (TS19, RNA in situ) PMID:16602821; 2 more
- Pacsin1: (TS23, RNA in situ) PMID:16602821; (TS19, RNA in situ) PMID:16602821
- Pacsin3: (TS19, RNA in situ) PMID:16602821; (TS23, RNA in situ) PMID:16602821
- Pafah1b1: (TS22, RNA in situ) PMID:14681479; (TS23, RNA in situ) PMID:16602821; 1 more
- Pafah1b2: (TS22, RNA in situ) PMID:14681479
- Pafah1b3: (TS19, RNA in situ) PMID:16602821; (TS22, RNA in situ) PMID:14681479; 1 more
- Pak1: (TS22, RNA in situ) PMID:14681479; (TS19, RNA in situ) PMID:16602821; 3 more
- Pak3: (TS28, northern) PMID:10352232
- Pak4: (TS22, RNA in situ) PMID:14681479
- Pak6: (TS23, RNA in situ) PMID:16602821; (TS19, RNA in situ) PMID:16602821
- Pank1: (TS22, RNA in situ) PMID:14681479
- Pank4: (TS22, RNA in situ) PMID:14681479
- Panx1: (TS17, RNA in situ) PMID:26453396
- Paox: (TS23, RNA in situ) PMID:16602821; (TS19, RNA in situ) PMID:16602821
- Papola: (TS22, RNA in situ) PMID:14681479
- Papss1: (TS22, RNA in situ) PMID:14681479
- Park7: (TS23, RNA in situ) PMID:16602821; (TS19, RNA in situ) PMID:16602821
- Parp2: (TS23, RNA in situ) PMID:16602821; (TS19, RNA in situ) PMID:16602821
- Parp9: (TS23, RNA in situ) PMID:16602821; (TS19, RNA in situ) PMID:16602821
- Parva: (TS22, RNA in situ) PMID:14681479
- Parvb: (TS22, RNA in situ) PMID:14681479
- Patz1: (TS19, RT-PCR) PMID:33898458; (TS21, RNA in situ) PMID:15618518; 5 more
- Pax1: (TS21, RNA in situ) PMID:15618518
- Pax2: (TS21, RNA in situ) PMID:15618518; (TS21, RNA in situ) PMID:23606270; 13 more
- Pax3: (TS21, RNA in situ) PMID:15618518; (TS19, RNA in situ) PMID:20059953; 5 more
- Pax4: (TS21, RNA in situ) PMID:15618518
- Pax5: (TS21, RNA in situ) PMID:15618518; (TS17, RT-PCR) PMID:36745673; 5 more
- Pax6: (TS19, RNA in situ) PMID:1687460; (TS19, RNA in situ) PMID:7669696; 24 more
- Pax7: (TS21, RNA in situ) PMID:15618518; (TS17, RNA in situ) PMID:15618518; 3 more
- Paxbp1: (TS22, RNA in situ) PMID:12466854; (TS22, RNA in situ) PMID:14681479
- Pbk: (TS22, RNA in situ) PMID:14681479
- Pbx1: (TS17, RNA in situ) PMID:20059953; (TS19, RNA in situ) PMID:20059953; 3 more
- Pbx2: (TS17, immunohistochemistry) PMID:10381567; (TS21, RNA in situ) PMID:15618518
- Pbx3: (TS24, RNA in situ) PMID:16434237; (TS23, RNA in situ) PMID:21267068; 4 more
- Pcbp2: (TS21, RNA in situ) PMID:16033648
- Pcbp3: (TS22, RNA in situ) PMID:14681479; (TS22, RNA in situ) PMID:12466854; 2 more
- Pcbp4: (TS21, RNA in situ) PMID:16033648
- Pcca: (TS22, RNA in situ) PMID:14681479
- Pcdh11x: (TS27, RNA in situ) PMID:15905963
- Pcdh12: (TS19, RNA in situ) PMID:16602821; (TS23, RNA in situ) PMID:16602821
- Pcdh17: (TS22, RNA in situ) PMID:14681479
- Pcdh19: (TS17, RNA in situ) PMID:16682261
- Pcdh7: (TS27, RNA in situ) PMID:15905963
- Pcdh9: (TS27, RNA in situ) PMID:15905963; (TS22, RNA in situ) PMID:14681479
- Pcdha: (TS22, RNA in situ) PMID:14681479
- Pcdhb3: (TS23, RNA in situ) PMID:21267068
- Pcdhg: (TS22, RNA in situ) PMID:14681479
- Pcdhgb1: (TS28, western) PMID:15581637
- Pcgf3: (TS21, RNA in situ) PMID:15618518
- Pck2: (TS22, RNA in situ) PMID:14681479
- Pclaf: (TS19, RNA in situ) PMID:16815099
- Pclo: (TS19, RNA in situ) PMID:16602821; (TS23, RNA in situ) PMID:16602821
- Pcmtd1: (TS23, RNA in situ) PMID:21267068
- Pcna: (TS21, immunohistochemistry) PMID:18651664; (TS17, immunohistochemistry) PMID:8645597; 1 more
- Pcp2: (TS23, RNA in situ) PMID:16602821; (TS19, RNA in situ) PMID:16602821
- Pcp4: (TS18, RNA in situ) PMID:12609609; (TS19, RNA in situ) PMID:16602821; 3 more
- Pcsk1: (TS22, RNA in situ) PMID:14681479
- Pcsk1n: (TS22, RNA in situ) PMID:14681479
- Pcx: (TS22, RNA in situ) PMID:14681479
- Pcyox1: (TS22, RNA in situ) PMID:14681479
- Pcyt1a: (TS19, RNA in situ) PMID:16602821; (TS23, RNA in situ) PMID:16602821; 1 more
- Pcyt1b: (TS22, RNA in situ) PMID:14681479; (TS19, RNA in situ) PMID:16602821; 1 more
- Pcyt2: (TS22, RNA in situ) PMID:14681479
- Pde10a: (TS22, RNA in situ) PMID:14681479
- Pde1a: (TS22, RNA in situ) PMID:14681479
- Pde1b: (TS22, RNA in situ) PMID:14681479
- Pde1c: (TS23, RNA in situ) PMID:16602821; (TS19, RNA in situ) PMID:16602821; 1 more
- Pde2a: (TS22, RNA in situ) PMID:14681479
- Pde3a: (TS22, RNA in situ) PMID:14681479
- Pde3b: (TS22, RNA in situ) PMID:14681479
- Pde4a (phosphodiesterase 4A, cAMP specific): (TS22, RNA in situ) PMID:14681479
- Pde4b: (TS22, RNA in situ) PMID:14681479
- Pde4d: (TS22, RNA in situ) PMID:14681479; (TS19, RNA in situ) PMID:24220334
- Pde4dip: (TS22, RNA in situ) PMID:14681479
- Pde5a: (TS22, RNA in situ) PMID:14681479
- Pde6d: (TS22, RNA in situ) PMID:14681479
- Pde7a: (TS22, RNA in situ) PMID:14681479
- Pde7b: (TS23, RNA in situ) PMID:16602821; (TS19, RNA in situ) PMID:16602821
- Pde8b: (TS22, RNA in situ) PMID:14681479
- Pde9a: (TS22, RNA in situ) PMID:12466854; (TS22, RNA in situ) PMID:14681479
- Pdgfra: (TS26, RNA in situ) PMID:11955448; (TS22, RNA in situ) PMID:9763477; 1 more
- Pdha1 (pyruvate dehydrogenase E1 alpha 1): (TS22, RNA in situ) PMID:14681479
- Pdha2: (TS22, RNA in situ) PMID:14681479
- Pdhb: (TS22, RNA in situ) PMID:14681479
- Pdk1: (TS22, RNA in situ) PMID:14681479
- Pdk3: (TS22, RNA in situ) PMID:14681479
- Pdlim3: (TS21, RNA in situ) PMID:15618518
- Pdlim4: (TS21, RNA in situ) PMID:15618518; (TS27, RNA in situ) PMID:15618518
- Pdpk1: (TS23, RNA in situ) PMID:16602821; (TS19, RNA in situ) PMID:16602821
- Pdpn: (TS19, RNA in situ) PMID:16602821; (TS23, RNA in situ) PMID:16602821
- Pds5b: (TS22, RNA in situ) PMID:14681479
- Pdxdc1: (TS19, RNA in situ) PMID:16602821; (TS23, RNA in situ) PMID:16602821
- Pdxk: (TS22, RNA in situ) PMID:14681479; (TS22, RNA in situ) PMID:12466854
- Pdxp (pyridoxal (pyridoxine, vitamin B6) phosphatase): (TS22, RNA in situ) PMID:14681479
- Pdyn: (TS23, RNA in situ) PMID:16602821
- Pdzk1ip1: (TS23, RNA in situ) PMID:16602821; (TS19, RNA in situ) PMID:16602821
- Pecam1: (TS20, immunohistochemistry) PMID:28126591; (TS19, RNA in situ) PMID:16602821; 1 more
- Peg10: (TS27, RNA in situ) PMID:16033648; (TS21, RNA in situ) PMID:16033648
- Peg3: (TS18, RNA in situ) PMID:21709251; (TS21, RNA in situ) PMID:15618518; 1 more
- Peli1: (TS23, RNA in situ) PMID:21267068
- Pemt: (TS19, RNA in situ) PMID:16602821; (TS23, RNA in situ) PMID:16602821
- Penk: (TS22, RNA in situ) PMID:14681479; (TS19, RNA in situ) PMID:16602821; 1 more
- Per1: (TS21, RNA in situ) PMID:15618518; (TS19, RNA in situ) PMID:16602821; 1 more
- Per2: (TS23, RNA in situ) PMID:16602821; (TS19, RNA in situ) PMID:16602821; 2 more
- Pex14: (TS22, RNA in situ) PMID:14681479
- Pf4: (TS19, RNA in situ) PMID:16602821
- Pfkfb2 (6-phosphofructo-2-kinase/fructose-2,6-biphosphatase 2): (TS22, RNA in situ) PMID:14681479
- Pfkfb4: (TS23, RNA in situ) PMID:16602821; (TS22, RNA in situ) PMID:14681479; 1 more
- Pfkl: (TS22, RNA in situ) PMID:12466854; (TS22, RNA in situ) PMID:14681479

Structure: hindbrain
Identifier: EMAPA:16916
Parent terms: part of brain
Child terms with annotated genes: 4th ventricle (222); metencephalon (6136); myelencephalon (225); medulla oblongata (2893); hindbrain meninges (158); 4th ventricle choroid plexus (333); rhombomere (214); hindbrain roof plate (37); hindbrain roof (21); hindbrain lateral wall (6097); hindbrain floor plate (59); hindbrain vascular element (4); pontomedullary hindbrain (1)
